Regulator (lncRNA or gene): miR-214 (microRNA 214)
Species: Homo sapiens
Database: LncTarD

Negatively regulated targets (1):
- PVT1 (Pvt1 oncogene): Hepatocellular carcinoma, sponge, cell proliferation(+);cell invasion(+);tumor growth(+); PMID 31677796
